GO term: ER to Golgi ceramide transport
Species: Drosophila melanogaster
Database: Gene Ontology annotations
Description: The directed movement of a ceramide from the endoplasmic reticulum (ER) to the Golgi. Ceramides are a class of lipid composed of sphingosine linked to a fatty acid.
Identifier: GO:0035621
Synonyms: endoplasmic reticulum to Golgi ceramide transport; ER to Golgi ceramide translocation; non-vesicular ceramide trafficking
Parent terms: is a intracellular lipid transport; is a ceramide transport
Aspect: biological process
Evidence codes: ISS sequence or structural similarity

Genes annotated directly (1):
- cert (ceramide transfer protein): involved in, ISS PMID:17592126
